Compound: RO4624208-000
Species: Homo sapiens
Database: Probes & Drugs

Targets (15):
- AAK1 (AP2 associated kinase 1): inhibitor; biochemical pActivity 6.87
- ADK (adenosine kinase): inhibitor; biochemical pActivity 5.86
- BMP2K (BMP2 inducible kinase): inhibitor; biochemical pActivity 5.72
- CDC7 (cell division cycle 7): inhibitor; biochemical pActivity 5.68
- CLK1 (CDC like kinase 1): inhibitor; biochemical pActivity 7.62
- CLK4 (CDC like kinase 4): inhibitor; biochemical pActivity 8.37
- CSNK2A1 (casein kinase 2 alpha 1): inhibitor; biochemical pActivity 6.2
- CSNK2A2 (casein kinase 2 alpha 2): inhibitor; biochemical pActivity 6.23
- CSNK2A3 (casein kinase 2 alpha 3): inhibitor; biochemical pActivity 6.2
- DCTPP1 (dCTP pyrophosphatase 1): inhibitor; biochemical pActivity 5.9
- DYRK1A (dual specificity tyrosine phosphorylation regulated kinase 1A): inhibitor; biochemical pActivity 7.27
- PIK3CG (phosphatidylinositol-4,5-bisphosphate 3-kinase catalytic subunit gamma): inhibitor; biochemical pActivity 6.03
- PRKX (protein kinase cAMP-dependent X-linked catalytic subunit): inhibitor; biochemical pActivity 6.02
- TNIK (TRAF2 and NCK interacting kinase): inhibitor; biochemical pActivity 5.63
- TP53RK (TP53 regulating kinase): inhibitor; biochemical pActivity 5.79
